OMIM Gene-Disease Associations
Organism: Homo sapiens
Source: Harmonizome
Disease- or phenotype-causing gene mutations for heritable human diseases or phenotypes curated from biomedical publications

## chromosome 17q12 deletion syndrome
Genes: DEL17Q12

## contractural arachnodactyly, congenital
Genes: FBN2

## cortical dysplasia, complex, with other brain malformations 3
Genes: KIF2A

## {abruptio placentae, susceptibility to}
Genes: MTHFD1

## nephropathy-hypertension
Genes: RFH1

## dementia, frontotemporal
Genes: PSEN1

## {major affective disorder 6}
Genes: MAFD6

## tatton-brown-rahman syndrome
Genes: DNMT3A

## thyroid dyshormonogenesis 3
Genes: TG

## epileptic encephalopathy, early infantile, 7
Genes: KCNQ2

## [body mass index qtl 15]
Genes: BMIQ15

## combined oxidative phosphorylation deficiency 4
Genes: TUFM

## hyperphosphatasia with mental retardation syndrome 3
Genes: PGAP2

## {essential tremor, susceptibility to}
Genes: DRD3

## [high density lipoprotein cholesterol level qtl6]
Genes: SCARB1

## [skin/hair/eye pigmentation 9, dark/light hair]
Genes: ASIP

## {obesity, susceptibility to, bmiq8}
Genes: BMIQ8

## congenital disorder of glycosylation, type iim
Genes: SLC35A2

## spinocerebellar ataxia, autosomal recessive 2
Genes: PMPCA

## {celiac disease, susceptibility to, 10}
Genes: CELIAC10

## neutropenia, severe congenital 4, autosomal recessive
Genes: G6PC3

## {mesothelioma, somatic}
Genes: BCL10

## seizures, benign familial infantile, 1
Genes: BFIS1

## neurodegeneration due to cerebral folate transport deficiency
Genes: FOLR1

## sea-blue histiocyte disease
Genes: APOE

## {stature qtl 13}
Genes: STQTL13

## neuropathy, hereditary sensory and autonomic, type iib
Genes: RETREG1

## epilepsy, familial temporal lobe, 2
Genes: ETL2

## ?spastic paraplegia 43, autosomal recessive
Genes: C19orf12

## gnathodiaphyseal dysplasia
Genes: ANO5

